Relations of Homo sapiens LRRC8A in curated interaction databases, through Pathway Commons

LRRC8A interacts with ATP2A1 (BioGRID) [PMID 34079125]; BSCL2 (BioGRID) [PMID 33961781]; C3AR1 (IntAct/BioGRID) [PMID 28514442]; C5AR2 (IntAct/BioGRID) [PMID 28514442]; CA9 (BioGRID) [PMID 28692057]; CANX (BioGRID) [PMID 35271311]; CD3E (BioGRID) [PMID 33961781]; CDC42 (BioGRID) [PMID 31871319]; CFTR (IntAct) [PMID 36012204]; CHEK2 (IntAct/BioGRID) [PMID 23178491]; CHRNA4 (BioGRID) [PMID 33961781]; CHRNB1 (BioGRID) [PMID 33961781]; CLEC4D (BioGRID) [PMID 34709727]; CLGN (BioGRID) [PMID 33961781]; CMTM5 (BioGRID) [PMID 33961781]; CNGA4 (BioGRID) [PMID 33961781]; CRELD1 (BioGRID) [PMID 33961781]; DEFB131A (BioGRID) [PMID 33961781]; DIPK1A (BioGRID) [PMID 33961781]; DISC1 (IntAct/BioGRID) [PMID 29961565]; DLK2 (IntAct/BioGRID) [PMID 28514442, 33961781]; ELAVL1 (BioGRID) [PMID 19322201]; FADS3 (IntAct/BioGRID) [PMID 28514442, 33961781]; GJA8 (BioGRID) [PMID 33961781]; GP9 (BioGRID) [PMID 33961781].
LRRC8A interacts with GPR183 (BioGRID) [PMID 26186194]; GYPB (IntAct/BioGRID) [PMID 28514442, 33961781]; HCST (BioGRID) [PMID 33961781]; HTR2C (IntAct/BioGRID) [PMID 28514442, 33961781]; HTR3A (IntAct/BioGRID) [PMID 28514442]; HTR3C (IntAct/BioGRID) [PMID 26186194, 28514442, 33961781]; IPPK (IntAct/BioGRID) [PMID 28514442]; KCNK18 (BioGRID) [PMID 33961781]; KRAS (BioGRID) [PMID 34079125]; LAMP1 (BioGRID) [PMID 34079125]; LGALS8 (IntAct/BioGRID) [PMID 26186194, 28514442, 33961781]; LGALS9 (BioGRID) [PMID 31995728]; LGALS9B (BioGRID) [PMID 33961781]; LPAR1 (BioGRID) [PMID 26186194]; LRRC8B (IntAct/DIP/BioGRID) [PMID 24790029, 28514442, 33961781]; LRRC8C (IntAct/DIP) [PMID 24790029]; LRRC8D (IntAct/DIP) [PMID 24790029]; LRRC8E (IntAct/DIP) [PMID 24790029]; NKAIN1 (BioGRID) [PMID 33961781]; NPEPPS (BioGRID) [PMID 33961781]; NTRK1 (BioGRID) [PMID 25921289]; OR10H2 (BioGRID) [PMID 33961781]; OTULINL (BioGRID) [PMID 31056421]; POPDC2 (BioGRID) [PMID 26186194]; RAC1 (BioGRID) [PMID 31871319].
LRRC8A interacts with RAC2 (BioGRID) [PMID 31871319]; RAC3 (BioGRID) [PMID 31871319]; RAF1 (BioGRID) [PMID 36244648]; RHOA (BioGRID) [PMID 31871319]; RHOB (BioGRID) [PMID 31871319]; RHOC (BioGRID) [PMID 31871319]; RHOD (BioGRID) [PMID 31871319]; RHOF (BioGRID) [PMID 31871319]; RHOG (BioGRID) [PMID 31871319]; RHOH (BioGRID) [PMID 31871319]; RHOJ (BioGRID) [PMID 31871319]; RHOQ (BioGRID) [PMID 31871319]; SDHA (BioGRID) [PMID 22939629]; SIDT2 (BioGRID) [PMID 33961781]; SLC39A4 (IntAct/BioGRID) [PMID 26186194, 28514442]; SMIM5 (BioGRID) [PMID 33961781]; STS (IntAct/BioGRID) [PMID 28514442, 33961781]; TGOLN2 (BioGRID) [PMID 35696571]; TMEM30B (IntAct/BioGRID) [PMID 28514442]; TMPRSS11B (BioGRID) [PMID 34709727]; TRIM67 (BioGRID) [PMID 36215168]; TSPAN15 (BioGRID) [PMID 33961781]; TTYH1 (BioGRID) [PMID 33961781]; TYROBP (BioGRID) [PMID 33961781]; UPK1A (IntAct/BioGRID) [PMID 28514442].
LRRC8A interacts with VIRMA (BioGRID) [PMID 29507755]; ZACN (BioGRID) [PMID 26186194]; ZDHHC12 (BioGRID) [PMID 33961781]; ZRANB1 (BioGRID) [PMID 35944360].
LRRC8A is in a complex with LRRC8B (CORUM) [PMID 26824658]; LRRC8C (CORUM) [PMID 26824658]; LRRC8D (CORUM) [PMID 26824658]; LRRC8E (CORUM) [PMID 26824658].